TYPE 1 DIABETES (AGE AT DIAGNOSIS)
Homo sapiens, Enrichr library GWAS Catalog 2025

Set type: genes mapped to variants associated with a trait
Resource: https://www.ebi.ac.uk/gwas

Genes (24):
KIF17, TSBP1, HLA-C, BTNL2, GRB7, RPP21, HLA-A, FCGR3A, ABHD10, HLA-DQA2, HLA-DRA, HLA-DPA1, SLC4A10, HLA-DQA1, NOTCH4, PHF20L1, TNF, TLL1, PTGES, TAP2, EYS, HLA-DQB1, PLGRKT, OR2W1
